# mmu04940 Type I diabetes mellitus

Organism: Mus musculus
Source: miEAA, miRWalk Pathways mature

microRNAs (14):
- mmu-miR-298-5p
- mmu-miR-21a-5p
- mmu-miR-17-5p
- mmu-miR-125b-5p
- mmu-miR-324-3p
- mmu-miR-122-5p
- mmu-miR-340-5p
- mmu-miR-146a-5p
- mmu-miR-362-5p
- mmu-miR-351-5p
- mmu-miR-223-3p
- mmu-let-7b-5p
- mmu-miR-1a-3p
- mmu-mir-483
